# regulation of testosterone biosynthetic process

Organism: Macaca mulatta
Source: Gene Ontology annotations
Aspect: biological process
Evidence codes: IEA electronic annotation; ISS sequence or structural similarity

Any process that modulates the frequency, rate or extent of testosterone biosynthetic process.

Genes annotated directly (4):
- BGLAP (bone gamma-carboxyglutamate protein): involved in, ISS
- AKR1C1 (aldo-keto reductase family 1, member C1 (dihydrodiol dehydrogenase 1; 20-alpha (3-alpha)-hydroxysteroid dehydrogenase)): involved in, ISS
- CREB1 (cAMP responsive element binding protein 1): involved in, IEA
- LOC711440 (aldo-keto reductase family 1 member C3): involved in, IEA

Further genes annotated to more specific terms (3):
FANCD2OS, GGCX, WNT4

Identifier: GO:2000224
Parent terms: is a regulation of ketone biosynthetic process; is a regulation of steroid biosynthetic process
Regulates: regulates testosterone biosynthetic process
Child terms with annotated genes: negative regulation of testosterone biosynthetic process (3)
